Foxc2 (forkhead box C2)
Mus musculus, ChIP-Atlas target genes

Method: ChIP-seq peaks within 1 kb of the transcription start site, averaged over public experiments; at most 1,000 genes are listed

Genes ranked by mean peak score (999):
Arnt2 Kifc5b Thumpd3 Zfp597 Kifc1 Usp16 Amotl2 Pomp Smim14 Mrgpre Myzap Smad3 Mrc2 Brd2 Pou2af2 Pdcd6ip Neurl1a Mapk1 6430548M08Rik Rgl1 Arpc5 Faf1 Atp5mc1 H2az1 Wasl
Ywhab Actn1 Bhlhe40 Oxct1 Rxra Csnk1a1 Ptgir Paip2 Faap20 Malt1 Hexa Cyp1b1 Trappc9 Secisbp2l Gtpbp6 Ptpn4 Sbf2 Ap5z1 Plat Ppp4r3a Tcf23 S100a11 Rchy1 Bcar3 Pradc1
Cct7 Cenatac Actr3 Fam3c Kdm2a Sec14l1 Fbxw7 Pum1 Bnip3l Cry2 Pcsk5 Ilf3 Ilrun Dynlt1b Qtman Exd1 Chp1 Pdia4 Rubcn Fyttd1 Shox2 Rbms3 Ptk7 Lman2l Pgpep1l
Zfp446 Gmfb Mrtfb Med21 Slf2 Btbd2 Dynlt1f Dynlt1c Rps26 Ube2t Sp4 Lmbrd1 Ets2 Ubl3 Sema3e Ttc9c Hnrnpul2 Nopchap1 Hdac7 Plxdc2 Dennd4c Pcif1 1810030O07Rik Set Fbxl3
Rbm39 Kat7 Slc18a1 Atp6v1b2 Dkc1 Eml1 Isyna1 Nab2 Phf13 Mtrf1l Ube2v1 Rab10 Cd302 Hmg20b Vamp2 Hps6 Ngdn Ube3a Septin11 Lrrc49 Usp14 Kdm3a Txnl4b Dhx38 Vta1
Pias4 Zcchc3 6820408C15Rik Pin1 Ythdf3 Amz2 Cenpc1 Cdk13 Lrba Prr15 Mars2 Snap29 Pi4ka Pard6b Ugp2 Hibadh Zbtb46 Tmem126b Rcsd1 Nrep Ube2d3 Gpam Ddit3 Cdip1 Rara
Ppm1d Scx Homer1 P4hb Stag1 Anxa9 Cdk8 Prkaca Smim13 Vps13b Lctl Zfp53 Cltc Sdc2 Tuba1b Tex14 Rad51c Hagh Fahd1 Susd6 Rc3h2 Casp2 Acvr1b Rbms1 Nid1
Erbb2 Yeats4 Plcxd2 Mphosph8 Chka Emilin1 Fbxo4 Cd82 Pcmtd1 Esyt2 Cfap97 Sod3 Zswim6 Bri3 Clip3 Ntmt1 Maml3 Fnip2 Golm1 Tbc1d1 Rab35 Atp5f1d Vamp4 Vdac1 Txndc16
Gpr137c Setd7 Yif1a Crtc1 Prr14l Pan2 Hmgcs1 C1qtnf1 Myadm Itsn1 Cryzl1 Luc7l2 Endou Fosl2 Wdfy1 Zyx Btrc Echdc3 Smc6 Gen1 Srrm2 Plk2 Pfkfb2 Alcam Dnaja1
Trp53i11 Spty2d1 Hspb8 Amer1 Arf3 Ap2a1 9530068E07Rik Chrac1 Tfdp2 Mettl27 Strn3 Ap4s1 Pip4p2 Fam162a Mix23 Tle6 Ip6k2 Mageb3 Ctdspl2 Ncf2 Vcpkmt Atp8b1 Oga Zbtb21 Hspe1
Hspd1 Cox5a Mettl6 Eaf1 Nck1 Ift57 Ppia Shoc2 Bbip1 Trappc2b Zkscan6 Rab3a Pdk1 Wnk4 Pnkd Aamp Nvl 2310033P09Rik Naxd Tbxa2r Dhx35 Samtor Sh2d3c Nptn Pofut2
Rasd1 Hcar1 Ephb1 Nherf2 Med14 Bnip3 Phldb2 Gsr Zfp146 Tnfrsf1a Tmbim1 Niban1 Tbc1d10a Eif5a Ddx11 Tomm40l Apoa2 Hhat Sema6a Gzmk Klhl2 Dab2 Pxdc1 Cdc14a Filip1
Scaf8 Wipf3 Akt2 Rab6a Inppl1 Tef Mllt10 Nus1 Tnk2 Hscb Chek2 Ssx2ip Eef1akmt1 Mov10 Hspa4 Kdm4a Rprd1a Yod1 Ucp2 Prdx3 Ptpn1 Avpi1 Tnks Hdhd5 Cap1
Rheb Gas1 Cntrl Adam10 Fchsd2 Zfp28 Polr3g Mblac2 Phf1 Mafb Inpp5f Ppp3ca Rbm4b Smo Mnt Pitpnb Carns1 Hjurp A730008H23Rik Pald1 Prr12 Setx Rai14 Des Pknox2
Lsm14b Plpp6 Spata6l Rabepk Acp6 Nin Isy1 Ncoa2 Arhgap29 Skp2 Lmbrd2 Sulf2 Ankrd11 Slc41a2 Trmt112 Prdx5 1700025G04Rik Dcaf1 Aebp2 Rce1 Synpo Trabd2b Pdgfb A130010J15Rik Ubtd1
Mms19 Zc3h13 Gphn Acin1 Nrdc Anks1b Tmem106b P4ha1 Tomm20 Rars2 Orc3 Litaf Zfp24 Kat2a Arhgef17 Rbfox2 Spen Rapgef6 Itgb1 Fem1b Tns2 Rps6ka5 Dr1 Mrtfa Tfe3
Mlec Ext1 Cyp2s1 Parp2 Edn2 Zc3h4 Ccdc107 Osbpl5 Usp20 BC005624 Rnf24 Kpna3 Zfyve19 Dnajc17 Sema6d Trappc4 Rps25 Gpn3 Fam216a Ptp4a2 Ccdc69 Dpysl2 Spast Unc13d Agpat3
Zfat Sfxn2 Arl3 Ets1 Npcd Cbx6 Card10 Irs1 Ptger1 AW549877 Slc35a1 Hsp90ab1 Robo2 Smim41 Smg1 Slc20a1 Ubn2 Ccno Nbl1 Pmf1 Setd5 Coq10b Slc2a12 Syne3 Usp4
Tspan4 Brf1 Zmym5 Tax1bp3 Josd1 Hoxa2 Emc6 Dennd6a Eva1b Hdhd3 Rmc1 Birc6 Ankrd12 Cdc50a Rasgef1b Inf2 Rpl27 Abr Zdhhc12 Nphs1 Psma4 AY074887 Ust Papss1 Cnot8
Elp1 Abitram Smpd1 Fam13b Bmp7 Vamp8 Tmem164 Ptpn21 Rnpc3 Itgb8 Dgkh Abi2 Zfr Lcmt1 Col4a4 Col4a3 Zfp385b Sqstm1 Mt1 Nutf2 Zmat3 Yif1b Pbx1 Zmym2 Gfod1
Kdsr Cdk19 Tbl2 Itpr1 Syn2 Orc4 Mbd5 Tbcc Strn Ttc3 Pigp Ccl27a Cenpu Cox14 Git2 Zfp318 Hfm1 Ep400 Klf6 B3gnt2 Snx1 Pbx2 Siva1 Znrf3 Zfp280d
Akap11 Arid3b Slco3a1 Btbd17 Myo18a Ptch1 Cyp4f16 Tmod3 Arpc5l St3gal6 Glrx Ptbp1 Lrp8 Itgav Cisd3 Gemin8 Rora Edc3 Tmem121b Dipk2a Plec Gosr2 Tead4 Idnk Nhs
Tbc1d4 Mtres1 Cast Mex3c Vdr U2af2 Mtrex Dhx29 Arid1b Brd3os Dennd4b Cul3 Sulf1 Med13 Slc72a1 Zfp512 Cbx4 Sh3bp1 Lrch1 Phka2 Dnajb5 Rbbp5 Plekhf1 Suz12 Inka2
Pcbd2 Rasal1 Maz Fbxo11 Ehbp1 Tmed7 Eif1a Pafah1b1 Rab5b Acsl4 Ndufs2 BC005537 Jun Parva Clic4 Larp6 Herpud2 Galnt11 Rhpn2 Stk11 Ppp1r15b Fgfr1 Rcbtb1 Stt3b Emc9
Zfc3h1 Thap2 Tpp1 Spata13 Foxd1 Acot7 Tbc1d8b Rps19 Dusp6 Cpeb2 Sparc Hexim1 Rprd2 Rsph3b Keap1 Pi4k2a Nkrf Slc29a2 Rmnd5a Prnp Prn Ece1 Hs3st3b1 Hcfc2 Pea15a
Nbea Impdh2 Pdpk1 Wdtc1 Crcp Nuak1 Dyrk1a Cep120 Htr2b Eif4ebp1 Magi2 Gpr146 Pik3r3 Dnajc14 Repin1 Trib1 Wbp1l Dlat Srsf9 Kpna4 Kctd15 Zfhx2 Dnajb12 Vgll4 Atp8b5
Ddx50 Khsrp Podxl Dynll1 Egr1 Rexo2 Ern1 Adar Plxnb2 Degs1 Ier2 Prxl2a Wbp2 Grn Dctn6 Kctd11 Klf16 Zfp710 Slc17a9 Nupr1 Arfip1 Rab5a Nrbp2 Vac14 Fbxo47
Ap1s3 Marveld1 Vrk1 Mettl9 Pcna Ints3 S1pr2 Plekhg1 Phf23 Eif4a1 Kpna1 Ythdf2 Nup133 Dap3 Myo7b Thap12 Vcl Xpo7 Tshz3 Txnl1 Skic2 Nelfe Pfkfb3 Rsph3a Fbxo5
Septin2 Hdlbp Gpatch8 Phka1 Wt1 Bsg Slc35f5 Tubg1 Retreg3 Tsc22d4 Dnajc10 Rasal2 Nr2c2 Lmo4 Gng12 Tmem198b Iba57 Uspl1 Nub1 Gatd1 Gpbp1 Atxn7l1 Ppard Jpt2 Rnf7
Mphosph10 Mcee Oaf Hspa5 Cacnb1 Ttc5 Trap1 Camta1 Ulbp1 Papola Hpn H2-T22 Gm6034 Bcl10 Fbxl19 Abcc1 Phgdh Tpt1 Trim62 Prkag1 Entrep3 Diras2 Ldhb Triap1 Gfod2
Gatc Sptan1 Clcc1 Tor1aip2 Tor1aip1 Slc39a8 Fads1 Frmd4a Tnfrsf12a Rsbn1 Nes Eif2s1 Atp6v1d Sh3tc2 Arhgap24 Ubxn1 Akap7 Elf2 Trim44 Tmem19 Slc68a1 Rsph1 Rai1 Tgfbr3 Dcaf11
Zdhhc8 Vcf1 Mtnap1 Ppm1b Bnip2 Polr2a Pkdcc Slain2 Rpp25 Pcmt1 Mink1 Serf2 Arl10 Iah1 Elmod2 Slbp Rnf144b Pde10a Nadk Ldb1 Nfx1 Lclat1 Ctdsp2 Pdk3 Igfbp7
Sgms1 Rap2a Ildr2 Sdcbp Znhit6 Zhx2 Shisa5 Pogz Adprh Ptgs1 Nudt16 Atxn7 Get4 Rspry1 Psme3ip1 Gnpnat1 Gsto1 Aftph Hbp1 Gsdmd Washc1 Esd Nck2 Lamtor4 Cacnb3
Pisd Scaf11 Yrdc 1110065P20Rik Thrap3 Abca15 Uso1 G3bp2 Prpf4b Ptpn9 Hrct1 Sorbs3 Usp2 Rpl10 Polr2h Clcn2 Abracl Efs Slc25a39 Arid5a Cacng2 Hps5 Gtf2h1 Cnot4 Wls
Gabrb1 Dcp2 Rbms2 Tmem229b Tmem53 Hnrnpab Armh1 Gpd1 Evpl Rps11 Nod1 Lrrc8b Sppl2a Rbbp7 Ablim1 Tbc1d2b Vav2 Bbs2 Socs3 Man1b1 Ppig Cd2ap Ubald2 Zbtb8os Rbbp4
Phldb1 Pygo2 Gpr39 Epas1 Pold4 Cbln3 Mapk6 Wwtr1 Synpr Gabpb1 Loxl3 Dok1 Kirrel1 St3gal3 Oplah Ncapg Zbtb7b Matr3 Cln6 Prkaa1 Setd1a H1f0 Dock9 Kmt2c Ifngr1
Phf20 Diaph1 Tbc1d16 Ccdc40 Col1a2 Ncdn AU040320 Wdr6 Ston1 Washc4 St3gal1 Lsm4 Riox1 Hic1 Plag1 Bckdhb Fzr1 B3galnt2 Cdk9 H3f3b Mphosph9 Mtrfr G2e3 Kalrn Irgq
Ppib Ahcyl2 Capn1 Ppfibp2 Snrpc Naa60 Zfp467 Tcp11l1 Hadhb Hadha Zmym6 Wdfy3 Srr Smg6 Jdp2 Poln Haus3 Cers5 Kif5b Pgls Dmac2 Shank2 Stk4 Pip4p1 Rmdn3
Slc30a5 Slc1a2 Mme Ppp1cb Gpr75 Kcnj2 Ap1s1 Zfp667 Lyst Dguok Hdac4 Ptpn14 Ikzf5 Acadsb Pgpep1 Slc25a29 Setdb2 Gm45935 Cab39l Rtf2 Ppp1r3f Cdk4 Ppwd1 Cenpk Ccdc25
Wwc1 Vwa8 Septin8 Tlnrd1 Mesd Coa7 Pld6 Nr1d2 Gipc1 Csnk1g2 Uchl3 Mthfd1l Surf6 Tmem131 Arhgap10 Asmt Afdn Calm2 Cdh10 Speg Xpr1 Arid1a Rusc1 Ormdl3
